AT2G03500 binding targets
Arabidopsis thaliana, Plant Cistrome DAP-seq (O'Malley et al. 2016)

Family: G2like
Product: Homeodomain-like superfamily protein
GEO sample: GSM1925307
Assay: DAP-seq on PCR-amplified, unmethylated leaf genomic DNA
Peaks: 168
Target rule: peak summit from 1,000 bp upstream to 200 bp downstream of the gene start

Genes with a peak near their start (39):
AT1G05550, AT1G08005, AT1G28600, AT1G52780, AT1G53030, AT1G67780, AT2G01010, AT2G01020, AT2G01021, AT2G01023, AT2G08986, AT2G16586, AT2G20970, AT2G37880, AT3G16840, AT3G21790, AT3G27860, AT3G32180, AT3G41979, AT3G56390, AT4G10160, AT5G10340, AT5G24070, AT5G37667, AT5G37670,
AT5G41860, AT5G45560, AT5G56840, AT5G64541, BSMT1, CYP96A15, ECH2, ESK1, ftsh3, GATA10, SPHK1, SYP81, TGG3, WAKL2
